hyperekplexia 1
Xenopus tropicalis, Alliance of Genome Resources disease annotations

A hyperekplexia that has material basis in heterozygous, homozygous, or compound heterozygous mutation in the GLRA1 gene on chromosome 5q32.

Identifier: DOID:0060696
Synonyms: GLRA1-related condition; hereditary hyperekplexia 1; HKPX1
Parent terms: is a autosomal dominant disease; is a autosomal recessive disease; is a hyperekplexia
Evidence codes: IEA electronic annotation

Associated genes (1):
- glra1 (glycine receptor alpha 1): implicated via orthology, IEA based on GLRA1 (Hsa), Glra1 (Mmu)
